Organism: Homo sapiens
Source: Enrichr library PFOCR Pathways 2023
Set type: genes read from a pathway figure of a published paper
Resource: https://pfocr.wikipathways.org/

Genes (10):
- MET (MET proto-oncogene, receptor tyrosine kinase)
- PAK1 (p21 (RAC1) activated kinase 1)
- HGF (hepatocyte growth factor)
- ATF2 (activating transcription factor 2)
- CDC42 (cell division cycle 42)
- ELK1 (ETS transcription factor ELK1)
- GRB2 (growth factor receptor bound protein 2)
- STAT3 (signal transducer and activator of transcription 3)
- CRKL (CRK like proto-oncogene, adaptor protein)
- PXN (paxillin)

Gene list: PMC6175538 F5
Study: PMC6175538
